# mood disorder

Organism: Drosophila melanogaster
Source: Alliance of Genome Resources disease annotations
Evidence codes: IEA electronic annotation

A cognitive disorder that involves a disturbance in mood as the predominant underlying feature.

Associated genes (4):
- Ac13E (Adenylyl cyclase 13E): implicated via orthology, IEA based on ADCY9 (Hsa)
- CG4210 (uncharacterized protein): implicated via orthology, IEA based on SAT1 (Hsa)
- Ih (I[[h]] channel): implicated via orthology, IEA based on Hcn1 (Rno)
- PolG1 (DNA polymerase gamma subunit 1): implicated via orthology, IEA based on Polg (Mmu)

Further genes annotated to more specific terms (187):
Cyp9b1, Cyp6a19, Rbp1, frc, nAChRalpha1, Cyp9b2, bi, Vmat, ChAT, Pu, nAChRbeta1, bdl, CG32305, Cyp9h1, Ddc, CG32683, Hipk, ND-B18, CaMKII, CG31928, Cyp6a23, Gabat, Cam, Dop1R1, pico,
Cyp6w1, CG31776, Mps1, srp, Clk, Cdk5, cyc, GATAd, Pten, Rbp1-like, fra, gskt, nAChRbeta2, CAH1, ACXD, Octalpha2R, Akt, 5-HT1B, kdn, UQCR-14, Gpxl, Awh, Trhn, NPFR, nAChRalpha4,
Dh44-R1, Cyp6a13, Msp300, Gad1, nAChRalpha2, RapGAP1, Cyp303a1, phtm, Ets96B, Cyp6g1, AstC-R1, Rbfox1, REG, Cyp6a17, Cyp6a21, Cyp6d5, fzo, Lcch3, ple, Rdl, Cyp6a9, ND-20L, Cyp6a20, amd, Ank,
cpx, Alg9, CG14740, rl, Dh44-R2, GluRIB, Cyp6a18, Marf, dnc, eIF4B, Arr2, Pgant6, sgg, CG17026, ACXC, HDAC4, kto, CG14507, Nrg, CG17029, ACXA, Hsc70-1, sNPF-R, atos, Br140,
RSG7, Xbp1, Nos, Cyp6a14, mt:ND1, CG7579, SerT, Cyp9f3, mir-184, CG15537, Cyp9c1, Cyp6d4, CG17027, cn, per, Cdc42, CG42673, mAChR-A, M6, CrebB, CG17028, ap, CG9389, Cdk5alpha, Ac3,
Fkbp59, FoxP, conv, Cyp305a1, UQCR-14L, Spn28Dc, Jra, Cat, Fadd, ATPsynD, Nmdar2, sff, Arr1, 5-HT1A, Dgk, Grd, Nrx-IV, nAChRalpha3, Cyp6g2, Cyp6a16, Pgant4, CG8916, Atpalpha, Dop2R, grn,
Syn, GluRIA, Fas3, vn, CatB, Cyp6a8, Cyp6a22, CG7304, AstC-R2, CG2528, Atg6, DAT, Crtc, enok, Gbeta13F, krz, CG5355, kay, Pdk1, CG46385, Tbh, CG31926, Cyp9f2, ND-20, Pgant8,
ACXB, 5-HT2B, ChT, Cyp18a1, CG9391, Ac76E, Fas2, Egfr, Cyp304a1, tutl, p120ctn, CG31661

Identifier: DOID:3324
Synonyms: affective disorder; affective disorders; episodic mood disorder; mood disorders
Parent terms: is a cognitive disorder
Child terms with annotated genes: depressive disorder (150); bipolar disorder (60)
